Gene list: increased mortality induced by ionizing radiation
Species: Mus musculus (genes given as human orthologs)
Database: Harmonizome dataset MGI Mouse Phenotype Associations 2023
Description: greater sensitivity to doses of ionizing radiation that include ultraviolet light, X-rays, or gamma rays, resulting in death (Mammalian Phenotype Ontology, MP_0003992)
Set type: phenotype
Association: gene-phenotype associations from phenotyping studies of knockout mice
Measurement: association by various assays depending on phenotype

Genes (18):
BID, BRCA2, ERC1, JAM2, KITLG, MDC1, MDM2, MDM4, NOS2, PARP1, PRAP1, PRKDC, PTCH1, RASSF1, SCAI, SPINDOC, TP53, TP53BP1
